# PH-797804

Organism: Homo sapiens
Source: Probes & Drugs

Targets (8):
- GRK2 (G protein-coupled receptor kinase 2): inhibitor; biochemical pActivity 5.83
- ROCK2 (Rho associated coiled-coil containing protein kinase 2): biochemical pActivity 5.3
- COQ8A (coenzyme Q8A): inhibitor; biochemical pActivity 5.9
- STRADA (STE20 related adaptor alpha): biochemical pActivity 6.17
- MAPK14 (mitogen-activated protein kinase 14): inhibitor; biochemical pActivity 7.99; cellular pActivity 8.6; drug target
- MAPKAPK2 (MAPK activated protein kinase 2): inhibitor; biochemical pActivity 7.63
- MAPK11 (mitogen-activated protein kinase 11): inhibitor; biochemical pActivity 7.4
- MAPK12 (mitogen-activated protein kinase 12): biochemical pActivity 5.2
